Organism: Rattus norvegicus
Source: Gene Ontology annotations
Aspect: molecular function
Evidence codes: IBA biological aspect of ancestor; IEA electronic annotation; ISO sequence orthology

Genes annotated directly (1):
- Hccs: enables, IEA; IBA; ISO

GO term: holocytochrome-c synthase activity
Catalysis of the reaction: holocytochrome c = apocytochrome c + heme.
Identifier: GO:0004408
Parent terms: is a carbon-sulfur lyase activity; is a catalytic activity, acting on a protein
